Cichorium intybus: curated Gene Ontology annotations
Source: UniProt-GOA
Evidence codes: IDA direct assay; ISS sequence or structural similarity

FAD binding (molecular function, GO:0071949)
- NIA (Nitrate reductase [NADH]): enables, ISS

germacrene A hydroxylase activity (molecular function, GO:0106223)
- D5JBW8 (Germacrene A hydroxylase): enables, IDA PMID:20351109; enables, IDA PMID:11299372

germacrene-A synthase activity (molecular function, GO:0034005)
- Q8LSC3 (Germacrene A synthase long form): enables, IDA PMID:12011345
- Q8LSC2 (Germacrene A synthase short form): enables, IDA PMID:12011345

molybdenum ion binding (molecular function, GO:0030151)
- NIA: enables, ISS

farnesyl diphosphate metabolic process (biological process, GO:0045338)
- Q8LSC3: involved in, IDA PMID:12011345
- Q8LSC2: involved in, IDA PMID:12011345

sesquiterpene biosynthetic process (biological process, GO:0051762)
- D5JBW8: involved in, IDA PMID:20351109
